GO term: positive regulation of retrograde protein transport, ER to cytosol
Species: Danio rerio
Database: Gene Ontology annotations
Description: Any process that activates or increases the frequency, rate or extent of retrograde protein transport, ER to cytosol.
Identifier: GO:1904154
Synonyms: positive regulation of protein dislocation from ER; positive regulation of protein retrotranslocation from ER; positive regulation of retrograde protein transport, endoplasmic reticulum to cytosol; up regulation of protein dislocation from ER; up regulation of retrograde protein transport, endoplasmic reticulum to cytosol; up regulation of retrograde protein transport, ER to cytosol
Parent terms: is a positive regulation of protein transport; is a regulation of retrograde protein transport, ER to cytosol
Regulates: positively regulates retrograde protein transport, ER to cytosol
Aspect: biological process
Evidence codes: IEA electronic annotation

Genes annotated directly (2):
- edem2 (ER degradation enhancing alpha-mannosidase like protein 2): involved in, IEA
- edem1 (ER degradation enhancing alpha-mannosidase like protein 1): involved in, IEA
